Gene set: Familial Aplasia Of The Vermis
Species: Homo sapiens
Database: Harmonizome dataset DisGeNET Gene-Disease Associations
Link: https://www.disgenet.org/browser/0/1/0/C0431399
Set type: disease
Association: gene-disease associations curated from genetic association studies
Measurement: genetic association by data aggregation from genome-wide association and other genetic association studies

Genes (90):
ADGRG1 AHI1 ALX4 ANPEP ARL13A ARL13B ARL3 ARMC9 ATF4 B9D1 B9D2 BARHL1 C2CD3 CC2D2A CCND1 CELSR2 CEND1 CEP104 CEP120 CEP290 CEP41 CHD7 CPLANE1 CSF2 CSPP1
DMXL2 DVL1 FAM149B1 FGF8 GYS2 HAP1 HYLS1 IFT172 IFT38 INPP5B INPP5E INVS ITFG1 ITPR1 KAT5 KATNIP KIAA0586 KIAA0753 KIF7 LAMC2 LCA5 LPO LRRCC1 MEF2C METTL8
MKKS MKS1 MVK NPHP1 NPHP4 NXPH1 OFD1 PDE6D PIBF1 POC1B PPP1R21 RAC2 RASA1 RASGRF1 RCOR1 RGS6 RPGRIP1 RPGRIP1L SMO SOS1 SUFU SYNJ1 SYNJ2 TCTN1 TCTN2
TCTN3 TFAP2A TIMM8A TIPRL TMEM107 TMEM138 TMEM216 TMEM231 TMEM237 TMEM67 TULP3 WNT1 ZBTB35 ZIC1 ZNF423
